Gene set: non-motile cilium assembly (GO:1905515)
Species: Danio rerio
Database: FishEnrichr library GO Biological Process 2018
Set type: genes annotated to a Gene Ontology biological process

Genes (9):
arl13a arl13b ift57 ift88 tbc1d32 tmem107 tmem107l tmem17 zgc:112294
